Organism: Mus musculus
Source: miEAA, GO Annotations indirect mature

microRNAs (5):
- mmu-miR-466l-3p
- mmu-miR-149-5p
- mmu-miR-26a-5p
- mmu-miR-340-5p
- mmu-miR-9-5p

microRNA set: monoatomic anion channel activity (GO:0005253)
